# MSN4 (stress-responsive transcriptional activator MSN4) (part 2 of 2)

Organism: Saccharomyces cerevisiae
Source: TFLink, small-scale evidence

Targets, continued:
- HXT5 (hexose transporter HXT5): array technology/partial DNA sequence identification by hybridization,chromatin immunoprecipitation assay,northern blot [Yeastract]; PMID 16926161, 15647283, 15870279, 21749328, 24170807, 28949295 and 1 more
- ICY1 (Icy1p): chromatin immunoprecipitation assay,quantitative pcr [Yeastract]; PMID 18753408, 28949295, 24170807
- IME1 (transcription factor IME1): chromatin immunoprecipitation assay,electrophoretic mobility shift assay [Yeastract]; PMID 9528770, 20739709, 24170807, 28949295
- LEU2 (3-isopropylmalate dehydrogenase): array technology/partial DNA sequence identification by hybridization,chromatin immunoprecipitation assay,northern blot [Yeastract]; PMID 8641288, 28949295, 24170807, 16710843
- LSP1 (lipid-binding protein LSP1): array technology/partial DNA sequence identification by hybridization,chromatin immunoprecipitation assay,electrophoretic mobility-based method [Yeastract]; PMID 19734328, 12100562, 15870279, 24170807, 28949295, 18931682
- MBF1 (multiprotein-bridging factor 1): array technology/partial DNA sequence identification by hybridization,northern blot [Yeastract]; PMID 18495938, 20385592, 24170807
- MDH1 (malate dehydrogenase MDH1): chromatin immunoprecipitation array,experimental interaction detection [Yeastract]; PMID 15343339, 10411744, 24170807
- MDH2 (malate dehydrogenase MDH2): array technology/partial DNA sequence identification by hybridization,chromatin immunoprecipitation assay,tag visualisation by enzyme assay [GTRD,Yeastract]; PMID 27924024, 24170807, 10590462, 28949295, 18931682
- MSC1 (double-strand break repair enhancer MSC1): array technology/partial DNA sequence identification by hybridization,northern blot [Yeastract]; PMID 16926161, 10722658, 22912562, 10641036, 21749328, 24170807 and 1 more
- NTH1 (alpha,alpha-trehalase NTH1): array technology/partial DNA sequence identification by hybridization,chromatin immunoprecipitation assay,tag visualisation by enzyme assay [Yeastract]; PMID 16926161, 19734328, 15300954, 10652100, 21749328, 24170807 and 4 more
- OLA1 (Obg-like ATPase): electrophoretic mobility-based method [Yeastract]; PMID 12100562, 24170807
- OYE3 (NADPH dehydrogenase): chromatin immunoprecipitation array,chromatin immunoprecipitation assay,electrophoretic mobility-based method [Yeastract]; PMID 15343339, 12100562, 28949295, 24170807
- PDR15 (ATP-binding cassette multidrug transporter PDR15): array technology/partial DNA sequence identification by hybridization,chromatin immunoprecipitation assay,western blot [Yeastract]; PMID 16926161, 17881724, 23435728, 24170807, 28949295, 18931682
- PEP4 (proteinase A): array technology/partial DNA sequence identification by hybridization,electrophoretic mobility-based method [Yeastract]; PMID 19503593, 12100562, 24170807, 18931682
- PFK26 (6-phosphofructo-2-kinase): chromatin immunoprecipitation assay,fluorescence microscopy [Yeastract]; PMID 28949295, 24170807, 27010670
- PGM2 (phosphoglucomutase PGM2): array technology/partial DNA sequence identification by hybridization,electrophoretic mobility-based method,experimental interaction detection,northern blot [Yeastract]; PMID 19734328, 12100562, 15647283, 10411744, 9495741, 21749328 and 2 more
- PIL1 (lipid-binding protein PIL1): array technology/partial DNA sequence identification by hybridization,chromatin immunoprecipitation assay,electrophoretic mobility-based method [Yeastract]; PMID 12100562, 24170807, 19503593, 28949295, 18931682
- PNC1 (nicotinamidase): array technology/partial DNA sequence identification by hybridization,chromatin immunoprecipitation assay,electrophoretic mobility-based method,tag visualisation by enzyme assay [GTRD,Yeastract]; PMID 16926161, 12100562, 17914901, 28949295, 24981510, 27924024 and 3 more
- PNS1 (Pns1p): array technology/partial DNA sequence identification by hybridization,northern blot [Yeastract]; PMID 16926161, 15647283, 24170807, 18931682
- POT1 (acetyl-CoA C-acyltransferase): array technology/partial DNA sequence identification by hybridization,quantitative reverse transcription pcr [Yeastract]; PMID 20385592, 28924051, 15300954, 24170807, 18931682
- POX1 (acyl-CoA oxidase): array technology/partial DNA sequence identification by hybridization,chromatin immunoprecipitation assay,quantitative reverse transcription pcr [Yeastract]; PMID 16926161, 15870279, 28924051, 24170807, 28949295
- PRE3 (proteasome core particle subunit beta 1): array technology/partial DNA sequence identification by hybridization,electrophoretic mobility-based method [Yeastract]; PMID 19734328, 24170807, 12100562
- PRE5 (proteasome core particle subunit alpha 6): electrophoretic mobility-based method [Yeastract]; PMID 12100562, 24170807
- PRX1 (thioredoxin peroxidase PRX1): array technology/partial DNA sequence identification by hybridization,chromatin immunoprecipitation assay,northern blot,tag visualisation by enzyme assay [GTRD,Yeastract]; PMID 16926161, 19734328, 15598536, 11827753, 18931682, 27924024 and 4 more
- PST2 (flavodoxin-like fold family protein): array technology/partial DNA sequence identification by hybridization,electrophoretic mobility-based method [Yeastract]; PMID 19503593, 12100562, 24170807
- PTK1 (putative serine/threonine protein kinase PTK1): array technology/partial DNA sequence identification by hybridization,chromatin immunoprecipitation assay,quantitative reverse transcription pcr [Yeastract]; PMID 20385592, 28924051, 15300954, 24170807, 28949295, 18931682
- PUP2 (proteasome core particle subunit alpha 5): chromatin immunoprecipitation array,electrophoretic mobility-based method [Yeastract]; PMID 12100562, 12399584, 24170807
- PYK2 (pyruvate kinase PYK2): array technology/partial DNA sequence identification by hybridization,chromatin immunoprecipitation assay,tag visualisation by enzyme assay [Yeastract]; PMID 16926161, 21749328, 24170807, 10590462, 28949295, 18931682
- RGD1 (GTPase-activating protein RGD1): tag visualisation by enzyme assay [Yeastract]; PMID 15922872, 24170807
- RNR3 (ribonucleotide-diphosphate reductase subunit RNR3): array technology/partial DNA sequence identification by hybridization,tag visualisation by enzyme assay [Yeastract]; PMID 19503593, 16926161, 24170807, 10590462
- RPL31B (60S ribosomal protein eL31 RPL31B): chromatin immunoprecipitation assay,tag visualisation by fluorescence [Yeastract]; PMID 18078295, 28949295, 24170807
- RPL34B (60S ribosomal protein eL34 RPL34B): chromatin immunoprecipitation assay,tag visualisation by fluorescence [Yeastract]; PMID 18078295, 28949295, 24170807
- RTN2 (Rtn2p): array technology/partial DNA sequence identification by hybridization,chromatin immunoprecipitation assay,northern blot,reverse transcription pcr [Yeastract]; PMID 23273919, 10641036, 21749328, 23435728, 24170807, 18931682
- SBA1 (Hsp90 cochaperone SBA1): electrophoretic mobility-based method [Yeastract]; PMID 12100562, 24170807
- SDH6 (Sdh6p): chromatin immunoprecipitation assay,quantitative pcr [Yeastract]; PMID 18753408, 28949295, 24170807
- SGS1 (ATP-dependent DNA helicase SGS1): array technology/partial DNA sequence identification by hybridization,electrophoretic mobility-based method,experimental interaction detection,northern blot,reverse transcription pcr,tag visualisation by enzyme assay [Yeastract]; PMID 19734328, 12100562, 10411744, 9495741, 21131516, 9202465 and 6 more
- SOD2 (superoxide dismutase SOD2): array technology/partial DNA sequence identification by hybridization,chromatin immunoprecipitation array,chromatin immunoprecipitation assay,experimental interaction detection,reverse transcription pcr [Yeastract]; PMID 16926161, 10411744, 9495741, 15343339, 21131516, 11179418 and 4 more
- SOL4 (6-phosphogluconolactonase SOL4): array technology/partial DNA sequence identification by hybridization,northern blot [Yeastract]; PMID 16926161, 19734328, 10722658, 15300954, 21749328, 10641036 and 4 more
- SPI1 (Spi1p): array technology/partial DNA sequence identification by hybridization,chromatin immunoprecipitation assay,northern blot [Yeastract]; PMID 16926161, 10722658, 16980434, 11179418, 10641036, 24170807 and 3 more
- SPS19 (2,4-dienoyl-CoA reductase (NADPH)): array technology/partial DNA sequence identification by hybridization,quantitative reverse transcription pcr [Yeastract]; PMID 16926161, 15870279, 28924051, 24170807
- SSA3 (Hsp70 family ATPase SSA3): array technology/partial DNA sequence identification by hybridization,chromatin immunoprecipitation assay,experimental interaction detection,northern blot,reverse transcription pcr [Yeastract]; PMID 16926161, 9495741, 15870279, 21131516, 23697803, 15601868 and 3 more
- SSA4 (Hsp70 family chaperone SSA4): array technology/partial DNA sequence identification by hybridization,chromatin immunoprecipitation array,chromatin immunoprecipitation assay,experimental interaction detection,northern blot,reverse transcription pcr,tag visualisation by fluorescence [Yeastract]; PMID 16926161, 18078295, 12399584, 9495741, 15343339, 21131516 and 6 more
- SUC2 (beta-fructofuranosidase SUC2): array technology/partial DNA sequence identification by hybridization,electrophoretic mobility shift assay,reverse transcription pcr [Yeastract]; PMID 24170807, 14685262, 21749328, 8321194
- SUR1 (mannosylinositol phosphorylceramide synthase catalytic subunit SUR1): chromatin immunoprecipitation assay,tag visualisation by enzyme assay [GTRD,Yeastract]; PMID 10590462, 28949295, 27924024, 24170807
- TDH1 (glyceraldehyde-3-phosphate dehydrogenase (phosphorylating) TDH1): array technology/partial DNA sequence identification by hybridization,chromatin immunoprecipitation assay,northern blot,quantitative reverse transcription pcr [Yeastract]; PMID 18931682, 24170807, 18495938, 15773992, 28949295, 10409737 and 1 more
- TFS1 (Tfs1p): array technology/partial DNA sequence identification by hybridization,electrophoretic mobility-based method,experimental interaction detection [Yeastract]; PMID 16926161, 19734328, 12100562, 10411744, 14617816, 18931682 and 6 more
- TGL4 (triacylglycerol lipase): array technology/partial DNA sequence identification by hybridization,reverse transcription pcr [Yeastract]; PMID 23858058, 15870279, 24170807
- TKL2 (transketolase TKL2): array technology/partial DNA sequence identification by hybridization,electrophoretic mobility-based method,experimental interaction detection,reverse transcription pcr [Yeastract]; PMID 16926161, 12100562, 10722658, 10411744, 9495741, 21131516 and 2 more
- TPK1 (cAMP-dependent protein kinase catalytic subunit TPK1): array technology/partial DNA sequence identification by hybridization,tag visualisation by enzyme assay [Yeastract]; PMID 16926161, 24530423, 21749328, 24170807, 15870279, 18931682
- TPS1 (alpha,alpha-trehalose-phosphate synthase (UDP-forming) TPS1): array technology/partial DNA sequence identification by hybridization,electrophoretic mobility-based method,experimental interaction detection,northern blot,reverse transcription pcr,tag visualisation by enzyme assay [Yeastract]; PMID 19734328, 12100562, 10411744, 9495741, 21131516, 9202465 and 6 more
- TPS2 (trehalose-phosphatase TPS2): array technology/partial DNA sequence identification by hybridization,chromatin immunoprecipitation array,chromatin immunoprecipitation assay,northern blot,quantitative pcr,reverse transcription pcr,tag visualisation by fluorescence [Yeastract]; PMID 19734328, 15870279, 21131516, 16709784, 15053871, 18931682 and 8 more
- TPS3 (trehalose 6-phosphate synthase/phosphatase complex subunit): array technology/partial DNA sequence identification by hybridization,tag visualisation by enzyme assay [Yeastract]; PMID 10590462, 19734328, 15870279, 24170807
- TSA1 (thioredoxin peroxidase TSA1): chromatin immunoprecipitation array,electrophoretic mobility-based method [Yeastract]; PMID 15343339, 12100562, 24170807
- TSA2 (thioredoxin peroxidase TSA2): array technology/partial DNA sequence identification by hybridization,chromatin immunoprecipitation array,electrophoretic mobility-based method,reverse transcription pcr,tag visualisation by enzyme assay [Yeastract]; PMID 19734328, 12100562, 10722658, 22912562, 15343339, 16709784 and 6 more
- UBA1 (E1 ubiquitin-activating protein UBA1): electrophoretic mobility-based method [Yeastract]; PMID 12100562, 24170807
- UBI4 (ubiquitin): array technology/partial DNA sequence identification by hybridization,chromatin immunoprecipitation assay,northern blot,quantitative reverse transcription pcr [GTRD,Yeastract]; PMID 16926161, 15870279, 10048026, 27924024, 24170807, 27432887 and 2 more
- UGP1 (UTP glucose-1-phosphate uridylyltransferase): array technology/partial DNA sequence identification by hybridization,electrophoretic mobility-based method,experimental interaction detection,reverse transcription pcr [Yeastract]; PMID 12100562, 10722658, 10411744, 26188548, 21749328, 24170807 and 1 more
- VMR1 (putative ATP-binding cassette multidrug transporter VMR1): array technology/partial DNA sequence identification by hybridization,tag visualisation by enzyme assay [Yeastract]; PMID 20846144, 24170807, 18931682
- WTM1 (transcriptional modulator): chromatin immunoprecipitation assay,experimental interaction detection [Yeastract]; PMID 28949295, 10411744, 24170807
- YAK1 (serine/threonine protein kinase YAK1): array technology/partial DNA sequence identification by hybridization,northern blot [Yeastract]; PMID 19734328, 15870279, 21749328, 24170807, 9649426, 18931682
- YCT1 (Yct1p): array technology/partial DNA sequence identification by hybridization,chromatin immunoprecipitation assay,tag visualisation by enzyme assay [Yeastract]; PMID 24170807, 19734328, 28949295, 29982432
- YHR140W (uncharacterized protein): array technology/partial DNA sequence identification by hybridization,northern blot [Yeastract]; PMID 16926161, 23435728, 24170807, 18931682
- YNL194C (uncharacterized protein): array technology/partial DNA sequence identification by hybridization,chromatin immunoprecipitation assay,northern blot [Yeastract]; PMID 16926161, 10641036, 24170807, 28949295, 18931682
- ZRT1 (high-affinity Zn(2+) transporter ZRT1): array technology/partial DNA sequence identification by hybridization,tag visualisation by enzyme assay [Yeastract]; PMID 20385592, 18625207, 18625204, 24170807, 15870279, 18625205
